Disease: Carney-Stratakis syndrome
Species: Homo sapiens
Database: Orphanet rare diseases and associated genes
Description: Carney-Stratakis syndrome is a recently described familial syndrome characterized by gastrointestinal stromal tumors (GIST) and paragangliomas, often at multiple sites.
Identifier: ORPHA:97286
Parent terms: is a Multiple polyglandular tumor; is a Inherited cancer-predisposing syndrome

Associated genes (4):
- SDHA (succinate dehydrogenase complex flavoprotein subunit A): disease-causing germline mutation(s), PMID:31413764 PMID:23282968
- SDHB (succinate dehydrogenase complex iron sulfur subunit B): disease-causing germline mutation(s) (loss of function), PMID:17667967
- SDHC (succinate dehydrogenase complex subunit C): disease-causing germline mutation(s) (loss of function), PMID:17667967
- SDHD (succinate dehydrogenase complex subunit D): disease-causing germline mutation(s) (loss of function), PMID:17667967
